Organism: Homo sapiens
Source: Enrichr library Rare Diseases AutoRIF Gene Lists
Set type: genes associated with a disease
Resource: https://amp.pharm.mssm.edu/geneshot/

Genes (85):
ACTB, ADAM10, AGA, AIRE, ANG, APOE, APP, ASL, ATP5PD, B2M, BAX, BCR, BDNF, BPI, C2, CASP3, CCK, CD4, CD68, CHI3L1, CIC, CIT, CRP, CSF3R, CSK,
CYP2A6, ERAS, GAPDH, GFAP, GPI, GSS, HCRT, HLA-DQB1, HTT, IL10, IL12RB1, KIT, MAL, MALL, MAP2, MAP4, MAPT, MARK4, NDUFB8, NSF, PCNA, PER2, PER3, PGC, PGD,
POLE, POMC, POR, PPL, PRKN, PRND, PRNP, PRODH, PSD, PSEN1, PSEN2, RAN, RASA2, REN, RIDA, RPL19, RYR2, S100B, SCN2A, SDHB, SERPINA3, SLC6A4, SOD1, SOD2, TG,
TLR7, TNF, TOMM40, TPO, TSPO, UBC, UQCRC2, VIP, VIT, ZBTB38

Set: Fatal familial insomnia
